Adrenal Hyperplasia 2
Rattus norvegicus, Rat Genome Database disease ontology annotations

Identifier: DOID:9005105
Synonyms: 3 alpha beta-HSD deficiency; 3 alpha beta-hydroxysteroid dehydrogenase deficiency; 3 alpha beta-hydroxysteroid dehydrogenase, type 2, deficiency of; 3 Beta-Hsd Deficiency; 3beta-Hsd Deficiency; 3beta-Hsd Deficiency Congenital Adrenal Hyperplasia
Parent terms: is a congenital adrenal hyperplasia
Evidence codes: ISO sequence orthology

Genes annotated directly (1):
- Hsd3b2 (hydroxy-delta-5-steroid dehydrogenase, 3 beta- and steroid delta-isomerase 2): ISO from OMIM; ISO from ClinVar PMID:10486704; ISO from CTD PMID:25526675
